Organism: Mus musculus
Source: Alliance of Genome Resources disease annotations
Evidence codes: IEA electronic annotation; TAS traceable author statement

Associated genes (2):
- Pccb (propionyl Coenzyme A carboxylase, beta polypeptide): implicated via orthology, IEA based on PCCB (Hsa)
- Pcca (propionyl-Coenzyme A carboxylase, alpha polypeptide): implicated, TAS (Pcca<tm1Tmiy>) PMID:11461925 | implicated via orthology, IEA based on PCCA (Hsa), pcca-1 (Cel)

Disease: propionic acidemia
An organic acidemia that involes a nonfunctional propionyl CoA carboxylase affecting conversion of amino acids and fats into sugar for energy.
Identifier: DOID:14701
Synonyms: hyperglycinemia with ketoacidosis and leukopenia; ketotic glycinemia; ketotic glycinemias; ketotic hyperglycinemia; ketotic hyperglycinemias; ketotic II glycinemia
Parent terms: is a organic acidemia; is a amino acid metabolic disorder
